Disease: amyotrophic lateral sclerosis type 1
Species: Drosophila melanogaster
Database: Alliance of Genome Resources disease annotations
Description: An amyotrophic lateral sclerosis that has material basis in mutation in the SOD1 gene on chromosome 21. The most common type of familial ALS.
Identifier: DOID:0060193
Synonyms: ALS1; amyotrophic lateral sclerosis 1; FALS
Parent terms: is a autosomal dominant disease; is a autosomal recessive disease; is a amyotrophic lateral sclerosis
Evidence codes: IEA electronic annotation

Associated genes (6):
- DCTN1-p150 (Dynactin 1, p150 subunit): implicated via orthology, IEA based on DCTN1 (Hsa)
- Dred (Dctn1-related): implicated via orthology, IEA based on DCTN1 (Hsa)
- scat (scattered): implicated via orthology, IEA based on Vps54 (Mmu)
- Sod1 (Superoxide dismutase 1): implicated, CEA (Sod1<G37R>) PMID:27974499; CEA (Sod1<G85R>) PMID:27974499; CEA (Sod1<H48R>) PMID:27974499; 11 more | implicated via orthology, IEA based on SOD1 (Hsa), Sod1 (Mmu)
- Sod2 (Superoxide dismutase 2 (Mn)): implicated via orthology, IEA based on Sod2 (Mmu)
- Sod3 (Superoxide dismutase 3): implicated via orthology, IEA based on SOD1 (Hsa), Sod1 (Mmu)
